ZNF346 (zinc finger protein 346)
Homo sapiens, ChEA3 tissue library, all tissues

Content: genes co-expressed with the factor in samples of this tissue

Co-expressed genes (300):
GAPDHP40, GRPEL2P2, GAPDHP52, GAPDHP15, GAPDHP75, AC007016.3, TMED10P2, TMED10P1, GAPDHP59, GAPDHP36, GAPDHP28, TAS2R63P, GAPDHP39, GAPDHP67, GAPDHP64, RP11-347H15.2, RP11-378G13.2, GAPDHP21, SLC35E4, TAS2R19, GAPDHP38, OTUD6B, RP11-293I14.2, NSMCE2, GAPDHP2,
GAPDHP61, GAPDHP71, GAPDHP73, SPRY2, GAPDHP69, MRM1, ADAT2, POFUT3, TMEM161BP1, ZHX1-C8orf76, ZNF71, ZNF491, SLC67A2, FAM151B, KPTN, GAPDHP44, GAPDHP62, VTI1A, CLYBL, GAPDHP1, GAPDHP42, ERAL1, PNO1, POLR2C, ELAVL1,
METTL8, EIF2S2, ACTMAP, SUV39H1, TRIM39, PEX12, PIGL, LGALS3, STX17, NUDT13, LRRC57, DGKG, GAPDHP63, GAPDHP65, CIAO3, TMEM41A, C8orf76, RBM14-RBM4, STN1, GPKOW, PIH1D1, YARS2, KCNJ14, ACTR1B, UBE2K,
SLC25A31, CYB5R5, CYP20A1, ZNF383, ETV4, S100A6, EIF4G2, QTGAL, RNF26, STX6, GPN2, FAABTP, ALKBH1, PPCDC, KICS2, TADA1, FNTB, C3orf18, ERCC8, SERPINB1, SRFBP1, GRPEL2, FXYD5, DDX4, PSMD11,
RP11-159J3.1, CHURC1-FNTB, MRPL19, INCA1, ASPRV1, MTHFD2L, ZNF121, ELF1, ORMDL1, PANX1, RBM4, ZNF529, AC004381.6, COQ10B, DMRTC2, TMEM161B, MAEL, SPATA22, YIPF3, ZSCAN22, STK31, RAB7A, TMED10, PGGT1B, HEMK1,
DMRTB1, SMC1B, PYCR3, BTBD8, SYCP1, AC013429.4, LZTS1, PSMA8, YWHAQ, RAD51AP2, SYCE1, NUP93, PSMD10, ARL10, MAP2K3, ZNF574, TBC1D20, SYCP3, MRPS27, MAJIN, KASH5, RCN2, HFM1, ZPBP2, BSCL2,
ZNF286A, NKAP, WASF1, CTD-2552B11.3, SPO11, CCDC150, YTHDF2, ZSCAN21, CH507-216K13.1, PSMB1, RP11-74M13.4, ZCWPW1, CD200, SCML2, ZNF382, HTR3B, MEIKIN, SSBP2, SBNO1, PIGU, HORMAD2, TOPAZ1, ZNF234, ASZ1, STARD3NL,
PTBP2, CEP89, PDCD2L, SLCO4A1, PPP2R5E, ERCC6L2, HSF2, RP11-17M15.2, RP11-460E7.8, TP53TG3B, RP11-374M1.9, FGF13, CBX5, UBE2E3, RP11-203I2.2, GORASP1, SUB1P4, TDRD9, TUBA1A, PHIP, ASTN2, NMBR, DAZL, ACOXL, MEIOC,
CTD-2200P10.1, SLC35E3, TUBB3, PRIMPOL, BIRC6, TPGS2, C1orf146, SCGB2B2, TRPM7, MAEA, IP6K2, ANKRD26P1, SYT3, KNOP1P4, GSTA4, USP33, SETDB2, METTL2A, PIAS1, DBR1, CRYBB2P1, RNF113B, CLNS1A, OR3A1, SNRNP40,
KDM5B, HDAC2, JPT1, CENPU, FAM228A, C12orf76, TEX22, RP11-438P9.1, NARF, TUBB2B, NREP, CRMP1, FAM241B, ZNF639, SETMAR, PAAF1, RP13-401N8.3, STRAP, GDAP1, SLC22A25, SLIT2, HORMAD1, WDR24, UTS2B, ESCO2,
AC107081.1, FKBP6, NDUFS2, DPYSL5, UBB, BRD3, ZCCHC17, ANKLE1, SCAPER, MLLT11, TEX13D, NT5C3B, DET1, HADHA, ATP5F1B, MRPL18, MAB21L3, PSPHP1, WNK3, CTC-455F18.3, DENND1A, RO60, CNOT10, FUNDC1, ANHX,
KBTBD6, FZD3, ATAT1, CXADR, SRP9, ASF1A, CTD-2514C3.1, PSMC6, RP11-646I6.3, LSM12P1, RGPD1, ZNF552, HROB, CFL1P1, S100PBP, RAD51D, HAUS8, IRAK1BP1, SDHAF1, AC007326.1, ATF7IP, CCT2, TEX12, SENP6, EIF1B
